Organism: Homo sapiens
Source: Harmonizome dataset HMDB Metabolites of Enzymes
Set type: metabolite
Association: protein-metabolite associations by manual literature curation
Measurement: association by literature curation

Genes (34):
CPT2, MOGAT3, PLB1, LIPF, CES1, CETP, MOGAT1, APOC3, LIPC, LIPG, APOA1, LPL, LIPE, PNLIP, PNLIPRP2, CD36, MGLL, SLC27A1, CPT1B, P4HB, APOB, PNPLA3, APOA4, CPT1A, DGAT1,
MTTP, DGAT2, APOE, MOGAT2, PNLIPRP1, CEL, APOA5, PNPLA4, LIPA

Gene set: TG(14:0/24:0/20:2n6)
Link: http://www.hmdb.ca/metabolites/HMDB42258
